Cell type: Merkel cell, Skin
Species: Homo sapiens
Database: CellMarker 2.0
Cell Ontology: CL:0000242
Papers: The appearance, density, and distribution of Merkel cells in human embryonic and fetal skin: their relation to sweat gland and hair follicle development. The Journal of investigative dermatology 1995 (PMID 7532197) | Cytokeratin 20 is a general marker of cutaneous Merkel cells while certain neuronal proteins are absent. The Journal of investigative dermatology 1995 (PMID 7769257) | Neural cell adhesion molecule immunoreactivity in Merkel cells and Merkel cell tumours. Virchows Archiv : an international journal of pathology 1995 (PMID 7773512) | Hair-bearing human skin generated entirely from pluripotent stem cells. Nature 2020 (PMID 32494013)
Tissue: Skin
Condition: normal

Marker genes (9):
- ATOH1 (atonal bHLH transcription factor 1): experiment (PMID 32494013)
- Cytokeratin-18: experiment (PMID 7532197)
- Cytokeratin-20: experiment (PMID 7532197, 7769257)
- ISL1 (ISL LIM homeobox 1): experiment (PMID 32494013)
- KRT18 (keratin 18): experiment (PMID 32494013)
- KRT20 (keratin 20): experiment (PMID 32494013)
- KRT8 (keratin 8): experiment (PMID 32494013)
- NCAM1 (neural cell adhesion molecule 1): reported as NCAM; experiment (PMID 7773512)
- SOX2 (SRY-box transcription factor 2): experiment (PMID 32494013)
